Set: PMC7014025-mmc6.xls-Sheet2-UP In VRG
Species: Homo sapiens
Database: Enrichr library Rummagene signatures
Study: PMC7014025
Set type: gene sets mined from supplementary tables of open-access papers
Resource: https://rummagene.com/

Labelled up (177):
ACADL, ACSL6, ADAT2, AFF1, AFF3, AGK, AGO4, ALKBH4, AP4E1, ATP8B2, ATXN7, B4GALT5, B4GALT6, CCDC25, CCL5, CD200, CDKL5, CEP250, CEP95, CHMP7, CHST9, CLN8, CNN2, CNN3, CNTFR,
CORO1C, CRHR1, CTAGE1, CTAGE15, CTAGE4, CTAGE6, CTAGE8, CTAGE9, CXCL12, DDHD1, DENND2B, DIO2, DLG2, DNAAF11, DTNBP1, EEF1A1, EEF1A1P5, EID2B, ENPP2, ENTPD4, EVI2A, FAABTP, FBXO32, FECH, FKBP15,
FRY, GABPB1, GABRB2, GCLM, GK5, GLIS3, GNAT2, GNG4, GNL1, GNPNAT1, GOLGA2, GTF2H2, GTF2H2C, GTF2H2C_2, GTF2IRD2, GTF2IRD2B, HAUS3, HERC1, HYDIN, HYLS1, IFT20, IGSF3, ING5, INTS9, IRF1,
IRS1, ITPRIPL2, KBTBD12, KIAA1217, KIF18B, KLRG1, LINC02210-CRHR1, LLGL1, LONRF2, LRP2BP, LRRC27, LRRC58, MIA2, MIDEAS, MIPOL1, MMACHC, MRPL45, MRPS25, MSH3, NABP1, NABP2, NCBP1, NCKAP1, NEO1, NEXN,
NMT2, NUAK2, NUP58, P2RX5, P3H2, PAXIP1, PCSK6, PGPEP1, PKIG, PLEKHA7, PLXNA4, PMP2, PPIL6, PPP4R2, PSTPIP2, PTGDR, PTGIS, PTPRJ, RASGRP1, RBM34, RCAN1, RETREG3, RIOK3, RIOX2, RNF41,
RPL21, RPL23A, RPL36A, RPS11, RRAS2, RYK, S1PR2, SDC2, SERTAD1, SGCD, SGTB, SHCBP1, SLC25A11, SLC6A15, SNIP1, SORCS3, SPAST, SPEF2, STEAP2, SVIP, SYNGR1, TAF1A, TAF8, TAX1BP3, TENM1,
TFAP2C, THSD1, TIGAR, TMEM17, TMEM221, TMEM64, TMEM69, TMOD3, TNRC6C, TPMT, TRIM36, TSPAN12, TSPAN2, UBN1, UBQLN4, USP28, WDR45, ZBTB47, ZDHHC3, ZNF143, ZNF322, ZNF329, ZNF398, ZNF780A, ZNF878,
ZSCAN29, ZSWIM1
